Organism: Homo sapiens
Source: Rat Genome Database disease ontology annotations
Evidence codes: IAGP association of genotype and phenotype; ISS sequence or structural similarity

Genes annotated directly (2):
- BCKDK (branched chain keto acid dehydrogenase kinase): IAGP from ClinVar PMID:25741868
- PPM1K (protein phosphatase, Mg2+/Mn2+ dependent 1K): IAGP from ClinVar; IAGP from OMIM; IAGP from ClinVar PMID:17576681; 4 more

Disease: mild variant of maple syrup urine disease
A maple syrup urine disease characterized by increased plasma levels of branched-chain amino acids (BCAA) apparent at birth that has material basis in homozygous mutation in the PPM1K gene on chromosome 4q22.
Identifier: DOID:0061205
Synonyms: maple syrup urine disease, mild variant; PPM1K-RELATED CONDITION
Parent terms: is a autosomal recessive disease; is a maple syrup urine disease
